Organism: Mus musculus
Source: Gene Ontology annotations
Aspect: biological process
Evidence codes: IEA electronic annotation; ISO sequence orthology; ISS sequence or structural similarity

Genes annotated directly (3):
- Adcy6 (adenylate cyclase 6): involved in, ISO
- Ank3 (ankyrin 3, epithelial): involved in, ISO
- Ccdc88a (coiled coil domain containing 88A): involved in, ISS; IEA; ISO

GO term: maintenance of protein location in plasma membrane
Any process in which a protein is maintained in a specific location in the plasma membrane, and is prevented from moving elsewhere.
Identifier: GO:0072660
Parent terms: is a maintenance of protein location in membrane; part of protein localization to plasma membrane
